Organism: Schizosaccharomyces pombe
Source: PomBase single-locus phenotype annotations

Genes whose perturbation gives this phenotype (1):
- plo1 (Polo kinase Plo1): plo1-S402A (amino_acid_mutation, Not assayed or wild type, microscopy) PMID:15917811

Phenotype: abnormal re-entry into mitotic cell cycle after arrest in response to heat shock
A cellular process phenotype in which re-entry into the mitotic cell cycle is abnormal after arrest resulting from heat shock.
Identifier: FYPO:0005663
Synonyms: abnormal re-entry into mitotic cell cycle after arrest in response to heat shock during vegetative growth; abnormal re-entry into mitotic cell cycle after heat shock arrest; abnormal re-entry into mitotic cell cycle after heat shock-induced arrest
Parent terms: is a abnormal cellular response to heat
